Curated Gene Ontology annotations of one organism
Evidence codes: EXP inferred from experiment; IDA direct assay; IEP expression pattern

(R)-limonene synthase activity (molecular function, GO:0034002)
- A0A1C9J6A7 ((R)-limonene synthase 1, chloroplastic): enables, EXP PMID:28272876; enables, EXP PMID:28272875

beta-amyrin synthase activity (molecular function, GO:0042300)
- OSC2 (Beta-amyrin synthase OSC2): enables, EXP PMID:31371503

chlorophyllase activity (molecular function, GO:0047746)
- CHLASE1 (Chlorophyllase-1, chloroplastic): enables, IDA PMID:10652137

lupeol synthase activity (molecular function, GO:0042299)
- OSC3 (Lupeol synthase OSC3): enables, EXP PMID:31371503

valencene synthase activity (molecular function, GO:0102905)
- TPS1 (Terpene synthase 1): enables, IDA PMID:14617067; enables, EXP PMID:21818683

chlorophyll catabolic process (biological process, GO:0015996)
- CHLASE1: involved in, IDA PMID:10652137

fruit ripening (biological process, GO:0009835)
- TPS1: involved in, IEP PMID:14617067

response to ethylene (biological process, GO:0009723)
- TPS1: involved in, IEP PMID:14617067

Organism: Citrus sinensis
